Organism: Danio rerio
Source: Alliance of Genome Resources disease annotations
Evidence codes: IEA electronic annotation

Associated genes (1):
- ift81 (intraflagellar transport 81 homolog): implicated via orthology, IEA based on IFT81 (Hsa)

Disease: short-rib thoracic dysplasia 19 with or without polydactyly
An asphyxiating thoracic dystrophy that has material basis in compound heterozygous mutation in the IFT81 gene on chromosome 12q24.
Identifier: DOID:0080295
Synonyms: IFT81-RELATED DISORDERS; short-rib thoracic dysplasia 19 without polydactyly; SRTD19
Parent terms: is a asphyxiating thoracic dystrophy; is a autosomal recessive disease
